Organism: Homo sapiens
Source: miEAA, GO Annotations indirect mature

microRNAs (109):
hsa-miR-370-5p, hsa-miR-3689c, hsa-miR-619-5p, hsa-miR-5196-5p, hsa-miR-6768-3p, hsa-let-7f-5p, hsa-miR-2467-5p, hsa-miR-5089-5p, hsa-let-7c-5p, hsa-miR-3689b-3p, hsa-miR-186-3p, hsa-miR-3130-3p, hsa-miR-513a-5p, hsa-miR-519d-3p, hsa-miR-6831-5p, hsa-miR-1252-5p, hsa-miR-4728-5p, hsa-miR-651-3p, hsa-miR-2277-3p, hsa-miR-449b-3p, hsa-miR-3939, hsa-miR-3188, hsa-miR-938, hsa-miR-4458, hsa-miR-4500,
hsa-miR-4684-5p, hsa-miR-485-5p, hsa-miR-4747-5p, hsa-miR-4496, hsa-miR-4649-3p, hsa-miR-140-3p, hsa-miR-6124, hsa-miR-6730-5p, hsa-let-7b-5p, hsa-miR-6825-5p, hsa-miR-4643, hsa-miR-98-5p, hsa-miR-580-5p, hsa-miR-6883-5p, hsa-miR-6069, hsa-miR-1233-5p, hsa-miR-8485, hsa-miR-1207-3p, hsa-miR-642a-5p, hsa-miR-130b-5p, hsa-miR-17-5p, hsa-miR-603, hsa-miR-8057, hsa-miR-6785-5p, hsa-miR-6778-5p,
hsa-miR-6506-5p, hsa-miR-4284, hsa-miR-6752-3p, hsa-miR-18a-3p, hsa-miR-340-5p, hsa-let-7d-5p, hsa-miR-2276-5p, hsa-miR-33a-5p, hsa-miR-6779-5p, hsa-miR-3927-3p, hsa-let-7i-5p, hsa-miR-6799-5p, hsa-miR-5582-5p, hsa-miR-30b-3p, hsa-miR-20a-5p, hsa-miR-504-5p, hsa-miR-6134, hsa-let-7a-5p, hsa-miR-106b-5p, hsa-miR-3612, hsa-miR-7108-5p, hsa-miR-650, hsa-miR-576-5p, hsa-miR-4753-5p, hsa-miR-6884-5p,
hsa-miR-216b-3p, hsa-miR-1193, hsa-miR-7106-5p, hsa-miR-1273h-5p, hsa-let-7e-5p, hsa-miR-4793-3p, hsa-miR-4320, hsa-miR-4735-5p, hsa-miR-24-3p, hsa-miR-6780a-5p, hsa-let-7g-5p, hsa-miR-6892-3p, hsa-miR-149-3p, hsa-miR-3689a-3p, hsa-miR-10b-5p, hsa-miR-10a-5p, hsa-miR-532-3p, hsa-miR-4533, hsa-miR-130b-3p, hsa-miR-3136-3p, hsa-miR-3974, hsa-miR-8064, hsa-miR-6886-3p, hsa-miR-3975, hsa-miR-93-5p,
hsa-miR-4650-3p, hsa-miR-4263, hsa-miR-6812-3p, hsa-miR-103b, hsa-miR-20b-5p, hsa-miR-4474-3p, hsa-miR-6734-3p, hsa-miR-6077, hsa-miR-7155-3p

microRNA set: regulation of sodium-dependent phosphate transport (GO:2000118)
